ribosomal large subunit biogenesis
Arabidopsis thaliana, Gene Ontology annotations

A cellular process that results in the biosynthesis of constituent macromolecules, assembly, and arrangement of constituent parts of a large ribosomal subunit; includes transport to the sites of protein synthesis.

Identifier: GO:0042273
Synonyms: ribosomal large subunit biogenesis and assembly
Parent terms: is a ribonucleoprotein complex biogenesis; part of ribosome biogenesis
Child terms with annotated genes: ribosomal large subunit assembly (20); maturation of LSU-rRNA (41)
Aspect: biological process
Evidence codes: IBA biological aspect of ancestor; IDA direct assay; IEA electronic annotation; IMP mutant phenotype

Genes annotated directly (5):
- AT1G29320 (Transducin/WD40 repeat-like superfamily protein): involved in, IEA; IBA
- AT3G22660 (rRNA processing protein-like protein): involved in, IMP PMID:26163696; IBA
- AT4G31420 (Zinc finger protein 622): involved in, IDA PMID:24038679; IBA; IEA
- AT4G31520 (SDA1 family protein): involved in, IEA; IBA
- FZF (Zinc finger protein 622): involved in, IDA PMID:24038679; IBA; IEA

Genes annotated directly: involved in, IBA (15):
PDE318 AT2G18220 AT1G74270 CIP111 AT4G27090 AT1G07070 AT1G50920 AT1G10300 AT3G55750 AT2G20450 RBL AT2G44860 AT2G37990 AT5G05210 AT1G41880

Genes annotated directly: involved in, IEA (7):
- AT1G13160 (ARM repeat superfamily protein)
- AT1G23280 (MAK16 protein-like protein)
- AT2G40360 (Transducin/WD40 repeat-like superfamily protein)
- AT5G14520 (pescadillo-like protein)
- AT5G15550 (Transducin/WD40 repeat-like superfamily protein)
- eIF6A (Translation initiation factor IF6)
- eIF6B (Translation initiation factor IF6)

Further genes annotated to more specific terms (52):
- AT1G15250 (Zinc-binding ribosomal protein family protein)
- AT1G22270 (Trm112p-like protein)
- AT1G25260 (Ribosomal protein L10 family protein)
- AT1G52300 (Zinc-binding ribosomal protein family protein)
- AT1G52930 (Ribosomal RNA processing Brix domain protein)
- AT1G60770 (Tetratricopeptide repeat (TPR)-like superfamily protein)
- AT1G67120 (midasin-like protein)
- AT1G67620 (Lojap-related protein)
- AT1G71280 (DEA(D/H)-box RNA helicase family protein)
- AT1G71370 (DEA(D/H)-box RNA helicase family protein)
- AT1G72270 (nucleolar pre-ribosomal-associated protein)
- AT1G77030 (putative DEAD-box ATP-dependent RNA helicase 29)
- AT1G78190 (Trm112p-like protein)
- AT1G80750 (Ribosomal protein L30/L7 family protein)
- AT2G01250 (Ribosomal protein L30/L7 family protein)
- AT2G39390 (Ribosomal L29 family protein)
- AT2G40430 (Nop53 protein)
- AT2G41670 (P-loop containing nucleoside triphosphate hydrolases superfamily protein)
- AT2G44120 (Ribosomal protein L30/L7 family protein)
- AT2G47610 (Ribosomal protein L7Ae/L30e/S12e/Gadd45 family protein)
- AT3G09500 (Ribosomal L29 family protein)
- AT3G12930 (Lojap-related protein)
- AT3G13580 (Ribosomal protein L30/L7 family protein)
- AT3G15460 (Ribosomal RNA processing Brix domain protein)
- AT3G16080 (Zinc-binding ribosomal protein family protein)
- AT3G18600 (P-loop containing nucleoside triphosphate hydrolases superfamily protein)
- AT3G23620 (Ribosomal RNA processing Brix domain protein)
- AT3G55170 (Ribosomal L29 family protein)
- AT3G62870 (Ribosomal protein L7Ae/L30e/S12e/Gadd45 family protein)
- AT4G10650 (P-loop containing nucleoside triphosphate hydrolases superfamily protein)
- AT4G25730 (FtsJ-like methyltransferase family protein)
- AT4G26600 (S-adenosyl-L-methionine-dependent methyltransferases superfamily protein)
- AT4G28820 (HIT-type Zinc finger family protein)
- AT4G40000 (S-adenosyl-L-methionine-dependent methyltransferases superfamily protein)
- AT5G02610 (Ribosomal L29 family protein)
- AT5G05450 (P-loop containing nucleoside triphosphate hydrolases superfamily protein)
- AT5G06360 (Ribosomal protein S8e family protein)
- AT5G11010 (Pre-mRNA cleavage complex II protein family)
- AT5G12220 (las1-like family protein)
- AT5G13830 (FtsJ-like methyltransferase family protein)
- AT5G48240 (Rrp15p protein)
- AT5G65900 (DEA(D/H)-box RNA helicase family protein)
- ATL5
- EMB2788 (ribosome 60S biogenesis amino-terminal protein)
- EMB3129 (GTP-binding family protein)
- MEE49 (Ribosomal RNA processing Brix domain protein)
- OLI2 (S-adenosyl-L-methionine-dependent methyltransferases superfamily protein)
- PPAN (PETER PAN-like protein)
- RH39 (RH39)
- rpl20 (ribosomal protein L20)
- RPL5B (ribosomal protein L5 B)
- SVR1 (pseudouridine synthase family protein)
